GO term: nicotinate-nucleotide adenylyltransferase activity
Species: Canis lupus familiaris
Database: Gene Ontology annotations
Description: Catalysis of the reaction: nicotinate beta-D-ribonucleotide + ATP + H+ = deamido-NAD+ + diphosphate.
Identifier: GO:0004515
Synonyms: ATP:nicotinate-nucleotide adenylyltransferase activity
Parent terms: is a adenylyltransferase activity
Aspect: molecular function
Evidence codes: IBA biological aspect of ancestor; IEA electronic annotation

Genes annotated directly (3):
- NMNAT1 (nicotinamide nucleotide adenylyltransferase 1): enables, IEA; IBA
- NMNAT2 (nicotinamide nucleotide adenylyltransferase 2): enables, IEA
- NMNAT3 (nicotinamide nucleotide adenylyltransferase 3): enables, IEA; IBA
